Organism: Mus musculus
Source: Rat Genome Database disease ontology annotations
Evidence codes: IEP expression pattern; IMP mutant phenotype; ISO sequence orthology

Genes annotated directly (10):
- Il17a (interleukin 17A): IEP PMID:33778054
- Il17f (interleukin 17F): IEP PMID:33778054
- Lcn2 (lipocalin 2): IEP PMID:16153241
- Irak3 (interleukin-1 receptor-associated kinase 3): severity, IMP PMID:25585690
- Cxcl1 (C-X-C motif chemokine ligand 1): ISO PMID:33778054
- Il6 (interleukin 6): IEP PMID:33778054
- Ptpn11 (protein tyrosine phosphatase, non-receptor type 11): IEP PMID:27330052; IMP PMID:27330052
- Sting1 (stimulator of interferon response cGAMP interactor 1): IEP PMID:29421524
- Cxcl3 (C-X-C motif chemokine ligand 3): ISO PMID:33778054
- Mir21a (microRNA 21a): ameliorates, IMP PMID:27448447

Further genes annotated to more specific terms (7):
- H2-M2 (histocompatibility 2, M region locus 2)
- Mucl3 (mucin like 3)
- Tap2 (transporter 2, ATP-binding cassette, sub-family B (MDR/TAP))
- Mbl2 (mannose-binding lectin (protein C) 2)
- Muc5b (mucin 5, subtype B, tracheobronchial)
- Fcgr3 (Fc receptor, IgG, low affinity III)
- Muc5ac (mucin 5, subtypes A and C, tracheobronchial/gastric)

Disease: Haemophilus Infections
Infections with bacteria of the genus HAEMOPHILUS.
Identifier: DOID:9000109
Synonyms: Haemophilus infection; Hemophilus infection; Hemophilus infections; primary Haemophilus infectious disease
Parent terms: is a Pasteurellaceae Infections
Child terms with annotated genes: haemophilus meningitis (1); Diffuse Panbronchiolitis (6)
